Organism: Danio rerio
Source: FishEnrichr library GO Biological Process 2018
Set type: genes annotated to a Gene Ontology biological process

Genes (14):
- cdkn1ba (cyclin dependent kinase inhibitor 1Ba)
- cdkn1bb (cyclin dependent kinase inhibitor 1Bb)
- epha4a (eph receptor A4a)
- epha4b (eph receptor A4b)
- epha4l (eph receptor A4, like)
- mul2 (mitochondrial E3 ubiquitin protein ligase 2)
- musk (muscle, skeletal, receptor tyrosine kinase)
- osgin2 (oxidative stress induced growth inhibitor family member 2)
- osgn1 (oxidative stress induced growth inhibitor 1)
- sh3bp4a (SH3-domain binding protein 4a)
- slit2 (slit homolog 2 (Drosophila))
- slit3 (slit homolog 3 (Drosophila))
- tncb (tenascin Cb)
- wnt11 (wingless-type MMTV integration site family, member 11)

Gene list: negative regulation of cell growth (GO:0030308)
